# SRC

Organism: Homo sapiens
Source: Enrichr library BioPlex 2017
Set type: proteins that physically interact with the named protein or belong to its complex
Resource: http://bioplex.hms.harvard.edu/

Genes (34):
ACBD7, ALOXE3, C1QL4, CCNL2, CEACAM21, COX6B1, CYP2S1, DHX57, FMO5, FSD1, FYN, FYTTD1, GLRX3, HOXB5, IFNGR1, IL36RN, ISG20, KIFAP3, MED21, NCSTN, NFKBIA, PCDHGC3, PDIK1L, PRDM1, PRUNE2,
RPS27, S1PR1, S1PR2, SLC25A41, SLC29A1, TMEM185A, TMEM220, TNFAIP3, VDAC3
